Staphylococcus haemolyticus JCSC1435: curated Gene Ontology annotations
Source: UniProt-GOA
Evidence codes: EXP inferred from experiment; IDA direct assay; ISS sequence or structural similarity

cell septum (cellular component, GO:0030428)
- lyrA (Lysostaphin resistance protein A): located in, ISS

cytoplasm (cellular component, GO:0005737)
- ahpC (Alkyl hydroperoxide reductase C): located in, ISS

cytosol (cellular component, GO:0005829)
- ald (Alanine dehydrogenase): located in, ISS

plasma membrane (cellular component, GO:0005886)
- lacE (PTS system lactose-specific EIICB component): located in, ISS
- SH2010 (Type II NADH:quinone oxidoreductase): located in, ISS
- ltaA (Proton-coupled antiporter flippase LtaA): located in, ISS
- lyrA: located in, ISS

(S)-2-(5-amino-1-(5-phospho-D-ribosyl)imidazole-4-carboxamido) succinate lyase (fumarate-forming) activity (molecular function, GO:0070626)
- purB (Adenylosuccinate lyase): enables, ISS

4,4'-diapophytoene desaturase (4,4'-diaponeurosporene-forming) activity (molecular function, GO:0102223)
- crtN (4,4'-diapophytoene desaturase (4,4'-diaponeurosporene-forming)): enables, ISS

ATP-dependent diacylglycerol kinase activity (molecular function, GO:0004143)
- dagK (Diacylglycerol kinase): enables, ISS

L-alanine dehydrogenase (NAD+) activity (molecular function, GO:0000286)
- ald: enables, ISS

N6-(1,2-dicarboxyethyl)AMP AMP-lyase (fumarate-forming) activity (molecular function, GO:0004018)
- purB: enables, ISS

NADH dehydrogenase (quinone) (non-electrogenic) activity (molecular function, GO:0050136)
- SH2010: enables, ISS

NADH-dependent peroxiredoxin activity (molecular function, GO:0102039)
- ahpC: enables, ISS

S-methyl-5-thioadenosine phosphorylase activity (molecular function, GO:0017061)
- pgeF (Peptidoglycan editing factor PgeF): enables, ISS

adenosine deaminase activity (molecular function, GO:0004000)
- pgeF: enables, ISS

aminoacyltransferase activity (molecular function, GO:0016755)
- pSHaeC06 (Cyclo(L-leucyl-L-leucyl) synthase): enables, IDA PMID:19430487

cysteine-S-conjugate beta-lyase activity (molecular function, GO:0047804)
- metC (Cystathionine beta-lyase MetC): enables, EXP PMID:19035565

dihydrolipoyllysine-residue succinyltransferase activity (molecular function, GO:0004149)
- odhB (Dihydrolipoyllysine-residue succinyltransferase component of 2-oxoglutarate dehydrogenase complex): enables, ISS

glycerol kinase activity (molecular function, GO:0004370)
- glpK (Glycerol kinase): enables, ISS

glycine-tRNA ligase activity (molecular function, GO:0004820)
- glyQS (Glycine--tRNA ligase): enables, ISS

manganese ion binding (molecular function, GO:0030145)
- SH1171 (Putative dipeptidase SH1171): enables, ISS

phosphatidate cytidylyltransferase activity (molecular function, GO:0004605)
- cdsA (Phosphatidate cytidylyltransferase): enables, ISS

proline:sodium symporter activity (molecular function, GO:0005298)
- putP (Sodium/proline symporter): enables, ISS

protein dimerization activity (molecular function, GO:0046983)
- glyQS: enables, ISS

protein histidine kinase activity (molecular function, GO:0004673)
- walK (Sensor protein kinase WalK): enables, ISS

superoxide dismutase activity (molecular function, GO:0004784)
- sodA (Superoxide dismutase [Mn/Fe]): enables, ISS

thiaminase activity (molecular function, GO:0050334)
- tenA (Aminopyrimidine aminohydrolase): enables, ISS

zinc ion binding (molecular function, GO:0008270)
- SH1171: NOT enables, ISS

L-alanine catabolic process (biological process, GO:0042853)
- ald: involved in, ISS

L-threonine metabolic process (biological process, GO:0006566)
- ilvA (L-threonine dehydratase biosynthetic IlvA): involved in, ISS

cell redox homeostasis (biological process, GO:0045454)
- SH1478 (Bacilliredoxin SH1478): involved in, ISS
- SH1401 (Bacilliredoxin SH1401): involved in, ISS

glycerol metabolic process (biological process, GO:0006071)
- glpK: involved in, ISS
